# Precancerous Conditions (part 1 of 3)

Organism: Homo sapiens
Source: Harmonizome dataset CTD Gene-Disease Associations
Set type: disease
Association: gene-disease associations by manual literature curation
Measurement: association by literature curation

Genes (8337):
IFT88 MIR409 SERPINB3 PBLD HIGD2A MIR331 MIR211 GSTA4 MIR125A SIRPA FOXM1 IGF2 ACY1 SOD2 MAPK8 MAPK9 STAT5A PEBP1 MIR212 ARG1 ABL1 ACTC1 FTH1 MIR340 CEBPA
MIR151A IGFBP1 TMEM132D KRT8 CHN2 ATP5F1B PRKG1 MIR98 MIR99B EXOSC2 MIR338 ALDH2 UQCR11 MIR483 GSTP1 GSTO1 ANXA4 HRAS PRDX1 PSD2 TP53 DDX54 VEGFA PHB1 EFNB2
MAP2K7 PTGS2 MPO BCAT2 YIF1A MAGED4 TTLL9 MDM2 TPM4 IRS1 CAT GJB1 MIR92B AOPEP TNK2 PRICKLE2 MIR30D MIR30A CDH1 TSLIG1 ALDH4A1 MIRLET7D MIRLET7B CFL1 SIX3
MIR145 MIR26B TRIO MIR652 WSCD1 TRIT1 MIR200B NR1I3 DPP10 COL23A1 COG4 MIR196B NOP16 HADH CCND1 CCDC134 MIR324 CPS1 PCNA JUN CCNB1 FOS NQO1 CDKN1A CYP1A2
SOD1 NFE2L2 TGFB1 CYP2E1 TNF BAX MKI67 MYC HMOX1 MAPK1 IL1B CASP3 VCAM1 RELA CTNNB1 MAPK3 COL1A1 AKT1 BCL2 GADD45A PPARG GSR NOS2 IFNG CCNA2
IL6 IGF1 GPX1 EGR1 CYP1A1 IL1A CCL2 CYP1B1 GCLC CASP9 CDK1 HSPB1 GPT EGFR CD36 GPX2 ABCC3 NFKB1 PCK1 POR GSTM1 ALB GSK3B CTSB BCL2L1
AURKB ALDH1A1 SPP1 TIMP1 GSTA2 PARP1 APOA1 TOP2A PON1 STAT3 DDIT3 APOE GJA1 CDK2 FN1 CCNG1 TFRC ACTA2 LEP DNMT1 HSPA9 UGT1A6 ABCC2 STMN1 IGFBP2
EPHX1 CYP2B6 CDC20 FOSL1 CASP8 SCD CEBPB CCND2 NFKBIA HMGCS1 GSS JUNB BIRC5 MGST1 CD14 CDK4 IL2 LPL GSTA1 IGFBP4 CDKN1B SQSTM1 ALPL CYP7A1 G0S2
COL18A1 HGF MGMT GSTM3 UBE2C DUSP1 AURKA KRT19 FASN CDKN1C HSPA1A IGF1R PTTG1 INSIG1 CYP7B1 SLC11A2 IL10 TIMP3 CLU CXCL10 APP SERPINE1 ACAA2 ID3 SREBF1
HSPA5 SULT2A1 SLC2A1 GFAP LDHB CKS1B CREB1 ODC1 CCN2 LCN2 ASNS SLC6A6 HPRT1 CCL5 ID2 MT1A SCARB1 AFP CALR NR3C1 CYP3A5 GPX3 RGS2 XDH MMP3
CXCL1 MMP9 RAD51 HIF1A CCNE1 EMP1 UGT1A1 CDKN3 HMGCS2 PDIA3 CXCL12 GCK FAS ANXA2 C1S WNT5A APOB E2F1 PDK4 CYP4B1 GADD45B GCLM KRAS CKS2 MMP2
CHEK1 IER3 RAD51AP1 H2AX GDF15 RRM2 NUSAP1 NR1I2 TNFSF10 RAF1 LGALS3 MARCKS ANXA1 CCNB2 HSPD1 TF MSH2 TRIP13 CD74 GMNN GOT1 CYP3A4 BRCA1 PHLDA1 GPAM
RHOB HSP90B1 S100A8 CENPE GSTA3 ALAS1 AQP1 TK1 EGF SDS RB1 UNG AHR NR1D2 GHR CYBA APEX1 CDKN2A ANXA5 ABCC4 CYP8B1 HAL SPAG5 ESR1 PLPP3
HMGB2 MAPT IGF2R MYH10 ICAM1 SULT1A1 APOA4 GSTT2 PC IGFBP3 MBD1 NFIL3 IFRD1 LHB EEF1A1 CD44 PPARA VIM CXCL2 SLC39A8 FABP4 HSD11B1 TGFBR2 SFN DIO2
GGT1 HSPH1 DCN DNAJB4 PBK GSTM2 PRKCA CDH2 HSPE1 SRC MCM5 GSTT1 NEDD9 LY6E IDI1 NDRG1 PRLR SLC4A4 RRM2B CROT GSTK1 CP SLC16A1 SERPINB2 VLDLR
CRYAB EPHX2 CYCS CFB BCL6 ASS1 HMGCR ANXA3 TXNRD1 FADS1 DUSP6 TRIB3 LGALS3BP CDCA3 ECI1 ATF3 PRDX2 SLC3A2 SLC7A11 HDAC1 HNF4A MAPK14 ACSL5 ACSL1 NR0B2
PDGFA DCLK1 DNAJC3 IL33R CAV1 ALDOA KRT23 HELLS NUF2 FASLG SLC27A2 PSRC1 AR DHCR7 IDH1 E2F8 CTSD RSAD2 FMO5 LMNA BUB1 PMP22 KIF23 FGF1 NT5DC2
ABCC1 MAP2K6 ME1 LDHA COL1A2 HSP90AA1 GLUL SLC7A5 CASP6 DPP4 KIF11 CA2 STAR ABCB1 MFGE8 LITAF SGK1 TAGLN EPCAM RARA MMP13 TTR AQP3 KIF20A DDC
FBP1 UGCG WEE1 ENO1 CTSL EIF2S2 RPS6KA2 PLK1 GAPDH CDCA5 SULT1B1 ALAD ACLY BAD CENPF NR1H4 SORT1 BTG2 SP1 SQLE DAD1 FYN GSTA5 ID1 STAT1
DBP BIK FGB IGFBP5 ANGPTL4 G6PC1 GJB2 ANPEP TTK APOC1 BIRC3 ORM1 ERCC1 HSPA4L SDC2 IL4 PTGS1 EZR FEN1 NEK2 ITGA3 DSC2 ACO1 COL3A1 CITED2
RORA CALM1 SESN2 MSMO1 HSPA1B TGFB2 MTHFD2 RND3 MCM7 RACGAP1 PROM1 CLIC5 DNMT3A MCM3 BAK1 FSHB APCS THRA SLC40A1 CDC25C HSP90AB1 NPM1 PRC1 CXCL8 AGR2
KIF22 CBR1 ABCG2 TALDO1 ADD3 MBP INHBA SNCA CYB5A APAF1 THBS1 BMAL1 FABP5 NFIA F2 SARDH RRM1 ADM SHMT1 ILK PGD TACC3 FGG ABCG5 BDH1
NEDD4L CYP26A1 KLF9 DIO1 NME1 ACTB PLK2 PCK2 CASP7 PSMB5 ACACB EDN1 S100A6 ABCA1 MMP7 STC2 LOX GRINA APRT EI24 ATF5 OLFML1 HSD17B2 MCL1 AKR7A3
KLF4 CREM GPD1 CYB5R3 CENPA SLC6A13 SULT1C2 HAMP TPM3 JUND XRCC3 PLSCR1 MELK FHL2 EGLN3 XIAP GPNMB CDC6 PDGFRB MGP BHMT CEBPD ARG2 NOX4 CRP
NR1D1 IL1R2 RASSF1 SHCBP1 COQ8A MAP2K1 NRP1 FGA NAMPT SLC10A1 FDPS LMCD1 TMEM97 HP P4HB LRG1 CLDN7 ST3GAL1 TNNC1 ACADM RPSA MCM4 ANLN CYP4A11 PCSK6
PER3 CX3CL1 INSR MET DHRS3 FAM107A FMO1 ALDH3A1 PSMC3 PABPC1 XBP1 NOS3 PLTP F2R SMOX MMP14 NRG1 TYMS GNMT GBP2 KRT18 CCNE2 THYN1 PKD1 UBE2K
FABP6 DEPTOR POLD4 CPD MACF1 GPC1 HNMT SERINC3 PTPN1 TP53INP2 TKT SOX4 OAT INHBB CUX1 TGM2 TPM1 FABP1 ACHE PTGDS FGF2 BID TNC HIPK2 RND1
NHERF1 PDLIM1 MTOR DES KIF2C PDIA4 ABCC6 LIPC DHFR DLGAP5 BCL3 TFPI S1PR1 PMAIP1 LDLR THRB CNN3 PTN CCN1 TJP1 GLUD1 MUC1 FADS2 EHHADH SULT1E1
TXNIP TIMP2 CCND3 PDLIM7 IRF9 PLA2G2A CDCA8 PLOD2 DDAH1 SELENBP1 GPD2 SOX9 COL6A3 RASD1 LIFR CREBBP PPARGC1A BTG1 CSPG4 BHLHE40 PEMT ELOVL6 AGT KRT15 VEGFC
CD9 TSPAN8 PHLDA2 IVNS1ABP CYP2S1 PLIN2 ABCC5 YWHAE SHC1 HSPA4 CEACAM1 CALD1 CSRP2 SMC2 MAP4 BAAT SYNPO KRT4 DUSP5 PLG PDGFRA TMEM47 ECT2 CYP3A7 AK2
TNFAIP2 NR1H3 MAOA ETS2 ALCAM IRS2 GALNT10 DMGDH OGG1 MTUS1 TNFRSF21 GRB10 TCF19 NQO2 GSTM4 SLC1A5 INHBE DENND2B CCPG1 SLC22A1 NUPR1 ASF1B RBBP4 PHGDH PKLR
GRN AKAP12 SERPINA3 PIK3R5 TUBB4B LY6D IKBKB NOTCH1 G6PD ECH1 UNC5B HNRNPU RHOU F3 TAP1 ETS1 CKAP2 ST6GAL1 SMAD3 BDNF CDKN2C LTF VIL1 ASB13 NFKBIZ
SLC29A1 LBP ASPM LCAT GLS PRIM1 XPC SMAD1 CLK1 SRSF1 PGF NASP NET1 ZEB2 CYP2F1 DUSP8 CADM1 CYP51A1 HSD3B1 RBP4 AOX1 MAF CYP17A1 FST FABP3
PTGES KRT5 MT2A TGFA GCNT2 ACADS CMBL SPSB1 FKBP5 RXRA HGD KDR TFF2 ACAT2 EIF5 MVD FKBP4 BUB1B ATF4 ACACA CDT1 NCAPG CTH TLR2 FADD
CDKN2B CCNF MSH6 CCL3 OTC ETFB TM4SF1 ARHGDIB CPT1A ABCB4 ALDH1B1 ACADVL ACADL DHRS9 ASGR1 UBC HMMR TCF4 ACTG1 FDFT1 FKBP10 CXCL5 AGXT CXADR DMBT1
HIGD1A SUCLG1 CFLAR SLC2A2 TUBB PLK3 CA3 FGFR4 ADH1A MVP HTRA1 DDIT4 IRF1 YBX3 S100A13 MBNL1 RHOBTB1 SCAPER GRB14 PAH KLF6 CCL7 GAS2L3 MFAP2 SPARC
ACOX1 H1-2 NCAM1 MAP2K3 SLC1A4 KNTC1 RANGAP1 KITLG PIGR MAP3K14 CYP19A1 COL12A1 CHORDC1 RAD50 HERPUD1 PLCB1 TSHB TXN2 THY1 ARRDC3 SLPI NCOA1 GSN SLC1A2 SPHK1
CEL CDH13 SLCO2A1 TES FOXQ1 FAH EDNRB CDK6 HAGH PLEKHA5 OPLAH SLC51B PROX1 SELENOP TSC22D3 CEBPG SORD RTN4 HBEGF PDIA6 HSPA8 CAPN2 MMP1 TH RAMP1
GAS1 GSTM5 PFKP PHLDA3 LIG1 POLE2 KLHL24 TUBB6 NFIB SGK2 SLC38A4 NRTN TOB2 GGPS1 SOCS3 SLC20A1 USP18 MAFK MX2 TUBB2B MAFF SPC25 PNLIPRP1 COX6A2 CAVIN2
ECM1 TGFBI ENPP3 RRS1 ETFDH PLAT AREG ATP2B1 CFI CHKA DNAJB6 ITIH3 IER5 IFITM1 ESPL1 DEGS1 SOCS2 UGT2B17 HPGD MCM6 PKM PRKCB VNN1 ACAT1 HADHA
EXO1 ACSL4 LPIN1 PRKD3 HEPH UGP2 RHOQ GLS2 GLO1 POLD1 TUBA4A TGFBR1 CLDN1 ITGB1 TFF1 EEF2 MAP1LC3B A2M WNT4 NDRG2 JAG1 RBM24 PCP4 ZBP1 MALT1
FRMD6 TST PLK4 P4HA1 ELF3 USP2 PGK1 NNMT ERCC6L KNSTRN HPCAL1 NCF2 SLC2A5 TGIF1 TNFRSF12A TSC22D1 ORM2 NR2F1 TNS1 PSMC4 PDK1 PTP4A1 ACSL3 EMP2 FBLN2
BICD2 TBK1 SMTN KHK BMP5 SIRT1 TENT5C MAP3K5 PDZK1 FBLN1 NINJ1 SRM TFF3 PRL NRIP1 ATP1B1 IFI44 ASL LGALS8 PSMC6 GDF10 SOAT1 KLF2 IGFBP6 COL5A2
FBXO5 CDK2AP2 NDUFS3 AGL SEC62 PLIN5 INHBC MAD2L1 TPI1 COL6A2 STEAP4 RPS3A SPRR1A TNFAIP6 SULF2 MX1 CSK GLRX DHCR24 LPP MPST IL1R1 PSMB4 CAMK2B CIDEA
CCN3 KRT14 TPM2 PTMS NFIC CCNG2 VWF NFKB2 MYB HSF1 CDC25B THRSP TMSB10 SERPINF1 POSTN INSIG2 AVPR1A GADD45G HSPB8 SDC4 NFYA KIF4A OSBPL1A AASS ABCB11
CDCA7 HPN ANK3 CSNK2A2 H2BC21 ENC1 S100A9 STIP1 CTSC SCD5 DUSP10 GAL SLC6A8 PPP1R15A OPTN ACTN1 STOM DBN1 CCT3 RPLP0 LIPG TNFRSF10B ATP6V0E2 PEX3 SLC25A30
SMAD7 KRT13 PRKCZ SLC2A4 NAP1L1 APOA2 CD47 NEFH ENPP2 CKB PIK3R1 RPS6 UHRF1 APC PECAM1 HES1 EMP3 SLC13A3 FZD2 CHAF1B HOMER1 CXCL14 SERPINA7 CASP1 CASP2
CSTA ZWILCH GNL3 TARS1 EIF4EBP1 RXRG ADAMTS1 VNN3P S100A16 CLPX RUFY3 LPGAT1 PI4K2B ALDH3A2 MYBL2 GPAT3 SPON1 MRC1 CELF2 GDA STAT2 TAT MME BNIP3 OCLN
CYP2C9 NEK6 PSMA7 ANGPTL2 PFN1 FLOT1 CENPK FNDC3B RBMS1 RAB30 RPL6 S100A11 BCAT1 ACOT2 RNASE4 CD55 CBS ALDOC PSMD12 ISYNA1 ANP32A PFKL CD8A TP53INP1 WSB1
GBE1 PAK1 BGN PLA2G4A LSS DNAJB9 ITPR1 ARL3 REEP3 SLC45A3 ENO3 IL11 ABCG1 MCM2 IL15RA PELI2 PDK2 PCSK5 NCAPG2 ATXN3 GFRA1 ATP6V1A PIGA NR4A1 ADIPOR2
MAT1A SLCO2B1 UBD MDH1 ESR2 THBD KIT RFC4 ACOX2 PEX11A TDO2 PNRC1 LAMA5 TSPAN5 FGF21 IFIT3 LEF1 RAD54L SPTLC2 MID1IP1 WWTR1 ZFP36 BBC3 SAT1 CD24
FMO2 CISH CDO1 BLVRB EZH2 LAMC2 ARNT WDR19 LDB2 NCOA2 RBP1 SLC30A1 KLF10 RPA1 APOH RABGAP1L CYBB PALMD NEO1 ICA1 NDUFV1 FKBP11 CTSH PPL ANKRD1
FHIT MMP12 PA2G4 CSF1 MDK CHUK GCH1 FGFR1 SLC2A3 ATM ZEB1 PSAT1 SDC1 PTX3 RNASEH2A SIAH2 P2RX4 GULP1 PCOLCE FLT1 APOL3 TESK2 NCAPH CAPG MYO1D
HSD17B4 JAK1 BRCA2 DYNLT3 TRAM2 SEC13 PLA2G7 MGST3 BRAF CLDN4 IRF7 ACTA1 KEAP1 SFRP1 GTSE1 NPR3 EEF2K EVI2A INMT PPAT MMD OLFM1 TXN ATP5F1A BMP4
UCP2 CSF2 TRA2B EHBP1 SEC63 EEF1G NOLC1 IER2 CLDN3 ISG15 SFPQ NAT2 FOXO3 ATAD2 PLAAT3 ABCC9 HSDL2 MYO5A CHDH BYSL SLC38A2 DBI BMP7 PON2 ROCK1
ITGB5 TFDP1 POLB KYNU CD63 WIPI1 GCNT3 MEIS2 FXR1 CHCHD10 UPF3B MAGED2 CLOCK GSDME SERPINB9 BMP1 DICER1 PON3 E2F7 FIGNL1 DTL F10 PAM HPX CRABP2
DHRS4 FABP2 SLC6A9 CES3 SERPING1 CYP27A1 RARB PRNP IFIT1 CST3 C4BPB MDM4 CYP26B1 TSC2 ANGPT1 NDC80 CHEK2 IL1RN OPA1 HDGF KCNK5 FXYD1 NFE2L3 CES1 PTPRJ
LACTB2 ABHD14B KIF5B CDV3 PRKCD EREG EFNA1 EPAS1 ADAM17 LCK TNFSF9 CSNK2A1 PSMC5 BACE1 NAT8 MKNK2 TPP1 RBBP6 UQCRC1 TBL1XR1 RPL23 FBXO32 AKR1B10 PTEN SMAD2
NTRK2 PLAU BEX3 RPA3 STAG2 ABCF2 NNAT CCL20 RBCK1 CLIC3 RANBP2 CFH HSD17B7 S100A10 LMNB1 PFKFB3 MAP2K4 GRIA1 ZMAT3 TIPARP NFIX BASP1 PLA1A PFKM CCNC
CLCN3 TIMELESS IRAK2 IFITM3 HAO2 SELE RAN NGFR MAP3K1 PNP AXL KRT17 ZFP36L1 TPX2 NOL3 CLMN MAPKAPK3 CDC14B CENPM PRPS1 TOR3A RAI14 RFC5 DDB2 CAV2
ALDH1L1 PIK3R3 FLNB SGMS1 MBL2 POMC DAP ATP2A2 XRCC1 KLF5 RELN ALAS2 MGST2 RFC3 NR2F2 BMP6 SERPINE2 NTN4 ITM2C SMC6 DDX3Y PGS1 H3C8 CD8B ANKH
TMPRSS6 UGDH CXCR4 DCK H19 TAGLN2 B2M BDH2 AK4 CENPI TSHZ1 RPL32 PML FETUB DYNC1H1 OSGIN1 UCK2 KLF12 CRAT AKR1B1 TMPO SLC22A7 CPT1B ERBB3 MAOB
TNFRSF11B LYN BOK WFDC2 CTNNA1 PSMA5 LXN KPNB1 SLC25A10 MTSS1 SKP2 SERPINC1 DLGAP4 RGS12 CUX2 DPYS SMARCD2 TM6SF1 DPYD HSD11B2 MYCBP2 CD3D GPLD1 PLEC MYBL1
CRYM COX7B STIL AKR1A1 COMT MMP10 MCM10 C8G TAF5 PTK2 PYGM CEP55 VTN SLCO1B3 SORL1 LEPR GPX4 GATA3 MAT2A KRT10 FABP7 GPC3 HPD DBT CENPU
UTRN MAG ARAF NGEF CD5L MRPL49 IMPACT TAF9 APLP1 PRODH2 PLIN4 DST ERCC5 HDAC2 SPON2 CCT2 ENPP1 JAK2 UPP1 DNAJB1 TNFRSF1A IL6ST TERT ITGA1 UBE2L3
WDHD1 CPQ IL12B PPP1R3B HLF TXNL1 AS3MT IHH AHSG SMC4 SLC27A1 CSRP3 ITGB2 ITGAV UBAC1 ETFRF1 CBFA2T3 SLFN5 NRBF2 QTRT1 FCHSD2 PLLP SP100 UBA7 TFB1M
COPE LYZ YWHAB OLFML3 H3-3B FUS JUP HSD17B10 KIF15 PHEX C1QB PSMC2 PRMT1 ZBTB16 NSDHL GINS2 TIA1 PDCD4 FOSB PLEKHF1 TSLP SLC7A8 CMPK2 ARRDC2 CD151
CRYL1 SQOR ACOT7 FAM107B TBX3 RGS5 IGFBP7 KRT1 SLC7A2 H1-0 ART3 CITED4 BANF1 ATOX1 PPP2R5E BMP2 PLD1 CXCL9 CD52 APOM NOP56 ETV4 DDT PTPRG SACS
DTYMK PPM1B MPHOSPH9 B4GALNT1 RCBTB1 ZWINT NES CYP2C8 CAPN1 SRXN1 LAMB3 CD59 ACKR3 NTRK1 ACO2 PIM1 PROS1 NREP UGT1A9 NID2 ADARB1 ARRB1 TCF3 DAXX CCT6A
BLNK MGLL PNPLA3 IQGAP1 RCAN2 EFNB1 DOCK9 MR1 PDCD2 RHBDF2 KIF14 ITIH5 SGO2 CIT TBXAS1 TOB1 SLC16A6 PIR KPNA2 RNF125 GLYAT SRPX2 E2F6 TSPAN3 CYP11A1
PSMB3 PROCR TRADD PRKAA2 LUM IL7 XRCC6 CTSK RGCC ABHD2 LRRFIP1 MMUT SNAI1 STX3 NFE2L1 LTBP1 VAT1 SPARCL1 GATA4 F5 SLC22A5 SERPINA1 IL18 CLYBL SESN3
TENM3 STAU2 DNAJC2 SATB1 TGFB3 UGT1A3 RGN SESN1 ERRFI1 SLC12A2 PSMB8 SFRP2 SDF2L1 HADHB POLA1 AKAP9 HNRNPA1 PRIM2 CBX5 ATP5PO RARRES1 APOA5 COTL1 ITIH4 SGO1
RPL27A CBLB PPARD CTSS CHAC1 NCOR1 MCAM PSMA4 NRAS FOXA2 PTPRF UBL3 PRUNE1 ERP27 LONP2 TCF7 DR1 SUZ12 GTF2H5 NEK4 GMDS RETREG1 PIPOX EHD4 PALM2AKAP2
IQGAP3 VASN TUBB3 SEC61A1 PSMB6 SERPINA6 PINK1 EIF3A SP3 DDX17 HNRNPDL BAZ1A ADH4 UBE2T MTTP PPARGC1B NCF1 LIF ADORA2A NSUN6 LMAN2 LPCAT3 SDHC MAP3K4 PALS2
CRYAA PGAM2 COQ10B RNF13 ACSS2 LRAT RPA2 ABHD4 FADS3 GPRC5A DDIT4L E2F3 PTPRK ST3GAL5 AHRR GEM TGM1 GNAI1 FAM149A SHISA5 CEP68 ENPP5 PPM1K ATF2 TNFRSF1B
CD83 BNIP3L PAPSS2 SLC39A14 TFPI2 MECP2 TEK PRKAR2B NPC1 GLIPR1 NOTCH2 GCHFR LY96 PDHB MAP4K4 GPT2 CRIP2 ATP2B4 PRKCE BAIAP2 ME3 UROD SLC23A1 ZDHHC2 ENAH
PTER LTBP4 FRMD4B SH3BP5 ELOVL1 NAT1 PLAUR ERBB2 NFKBIB PTGR1 UGT1A8 NFKBIE QSOX1 CHPT1 EIF1 LAPTM5 TUBA1A AKT2 SLC17A2 PREB NFS1 AIF1L PRMT7 NANOS1 AKAP8
COMMD3 PRDX6 LGALS1 DDI2 LRRFIP2 SLC25A19 ARF4 MXD1 NUCLEOLIN RSRC2 PUS1 CD81 CDC27 ITIH2 ZFAND5 MSI2 TFR2 DCBLD2 AKAP13 ELF1 DEFB1 RHOBTB3 IFRD2 FAM13A CD68
ADIPOQ SHMT2 KAT2B ENPEP GINS1 ERP29 TNFRSF9 PNPLA2 CDC25A HSPA2 PITPNC1 RFC2 MAP3K12 GALK1 ARL4C MYO1E LGALS7 NDUFA3 HEXA LBR UPB1 HIBCH TUFM NRN1 PCCA
SELENOM FGFR1OP2 GNG4 ZKSCAN1 INCENP PSMB10 FSTL1 NFX1 IDH3G AGFG1 SHB ANKRD12 VRK1 UBE2V2 KCNJ8 APLN RBPMS RPS27L PAFAH2 TNNC2 TGIF2 ECHS1 FGF9 XPA PTK2B
COL4A1 CSF1R ABCG8 MAP3K8 RRAD ALDOB PLA2G2D SLC23A2 APOC4 ENDOG SYTL4 AMACR BSG ASPA ATP1B3 RETSAT PGRMC1 DEK EIF3C BTF3 TAX1BP3 PMVK IFI6 RPS15A MLLT11
SLC25A13 BMI1 C1QC PCP4L1 PGLYRP2 MYLK PPIA DGAT1 HMGB1 P2RX5 WDR6 WDR45 MASTL EXOC6 MAD1L1 ECHDC3 ADAMTS2 LYSMD2 CUL5 SND1 BCL2L11 MAP2K2 COX5A DCXR LOXL1
PRDX4 ADH7 CNN1 PTPRD GLA ZBTB20 PER2 AGTR1 SERPINH1 IL15 FHL1 IDH2 DECR1 CPEB4 SLK SLC4A7 TRIM24 SLC27A5 GALM LYPLA1 ZAP70 TM4SF4 MAPRE1 AACS C6
BZW1 CDC42 GUSB CASP12 NR4A2 SERPINB5 SPDL1 PHYH HOXA1 BAMBI PLS3 ANG PSME1 DUT CIRBP PHACTR2 HLA-A SLC66A3 PHF20 TCEAL9 MRPL18 FBH1 SKI OS9 TMED3
ADAM2 RSL1D1 PRPF6 ARPC4 SLC30A10 HRG SETD7 CENPO NKTR DTNB ETNK2 NAGK KTN1 CERT1 DEPDC1 SEMA3F PHLDB2 PIM2 POLG2 BET1L ACTN4 AP1S1 HNRNPAB NECTIN3 COX6C
ASCL1 TIPIN TEF PAK2 HIVEP2 LPIN2 SOD3 AIFM1 MB SLC34A2 SLC25A25 SAA3P VCP ATP8B1 INS SELENOW TPD52 CYB5B RAB31 VCL F7 YWHAZ RET ITGB6 CIDEC
PAFAH1B1 SLC37A4 TNFAIP8 ASPH IFIT2 CPEB2 KCTD12 PPRC1 UBE2H NUDT1 OAS1 ESM1 ZYX PXMP4 TMCC1 MPZL2 ZNF385A RDH10 ASGR2 DDOST QKI QPRT ISOC1 CREB3L3 SAA4
JADE1 DNAJA1 EGR2 SLC31A1 NT5E TMEM135 VPS37B POGLUT2 SENP7 HAUS7 MYOM2 CCSER2 NLK ST3GAL3 ACER3 USP4 KIFC1 IGFALS ADRA1B GAD2 BACH1 RPS19 AEN UBA52 PLA2G12A
RASL11B ACADSB GNA12 UBE2D2 JMJD6 NAV2 TIMM10B MEST PZP SUCLG2 SPTBN1 CSTB LHCGR GATA6 MIF ADSS2 ALG2 BCL2L13 NUDC PPIH TMBIM1 ACAA1 SMYD3 RPRM BAG4
BMP2K HYAL1 PLEKHA1 ANO1 PIP5K1B BTG3 YWHAG AGER ZFAND2A ALDH6A1 ACOT1 TSPO VDR SLC25A37 EEF1A2 PSMD4 PLAA GLB1 MAPK12 CLCA1 SYNJ2 ORC1 PPP2R2A CES2 KCNN4
LAMP2 MYO1B DLD GRB2 CFD FBN1 GATM ACP5 NADK2 TMEM53 AP3S1 ORMDL2 PARP12 FMNL2 RHBDL2 EPM2AIP1 BRMS1 NOC3L LYAR SLC38A3 SLC27A3 ATL2 NXF1 CHTF18 AGTPBP1
TMEM176B SEPTIN4 AGTRAP PLEKHO1 MPRIP STX1A KCNK1 GTF2F2 SULF1 HACL1 PLCE1 ATP2A1 KLKB1 SDCBP GULOP PTPRO RSRP1 PELI1 SEPHS2 PCSK9 FAT1 HSD17B3 AHCY GNB1 AOC1
ISG20 ALOX5 S100A4 HDC PROC ERCC4 GRIA2 ALDH7A1 TNFRSF19 ADRB2 CYP2D6 MRPS6 BBOX1 FRZB FBXO30 DFFB ATP5IF1 FXYD5 MEOX2 RPN2 SCHIP1 SLC14A2 TRIM22 PURA INTS6
RECQL PNISR SLC16A2 ROBO1 MEG3 FAR1 CDS1 DGAT2 CPT2 MYL9 CCR5 UGT1A7 RASA2 MUC13 WDR47 EPDR1 STARD10 MAP4K5 STRN DDX27 ABHD14A ATP11C MRPL2 PSMB1 NUCB2
HNF1A RUNX2 HBB IL12A ITGA7 CAMKK2 FANCG LRP8 FBP2 HSD17B11 ARNT2 CLIC1 CAVIN3 SKAP2 RIOK3 TRAF4 CACYBP PERP MFAP4 TCF7L2 TRAP1 RAD23A RANBP1 DLC1 RPS7
PTCH1 PSMB9 CPE ABCD3 PRSS23 PTGER2 MLH1 PTPRC SAA1 SLC17A1 MTCH2 EEPD1 TMTC2 AQP11 THNSL2 DARS1 PLCG2 RPIA FGF13 EPS15 ALDH8A1 TUSC3 RUVBL1 MNS1 FOXA3
MN1 COX7A2 GRHPR MPDZ PCCB FAIM TFAM HAUS1 RPS27 ALDH3B1 HDAC5 PCTP FUT8 SLC10A2 MAP2K5 GYS2 FSCN1 SFXN1 TMT1A POLA2 COL7A1 FCGR2A GZMA CAPRIN1 RUNX3
GLI1 GPSM2 RPS3 EBP TUBB2A FOXF1 TMED7 DDX60 NUP93 STARD5 MMACHC BRAP CAB39L HES2 MRPL20 HECTD1 AP1M2 TPST2 PRELP U2AF1 COX6B2 MYH1 CDC37 NMI MRAP
SMAD5 PRP4K INPP5A WDR26 CCDC80 CRIM1 BNIP2 RAB11A NTHL1 COL5A1 SLC25A4 PECR H6PD SLC7A7 DHRS2 EPS8 RAB14 RDX ADRB3 C3 NFAT5 SLC25A20 LIPE ID4 FMO3
WWOX SYNE1 FZD7 TTPA SRSF5 NDUFS1 SLC25A5 MASP1 SSX2IP SPRED2 APBB2 MYBBP1A JAM2 EIF4EBP2 IRX3 COL15A1 ANKRD11 TMEM140 SMURF2 ESPN EPS8L2 SERPINA10 GCAT HAT1 DENND2D
EEIG2 SPAST LSM4 COL27A1 EED PTPA EXOC4 MLF2 MYOM1 CDC45 STAM2 XPNPEP2 SMPDL3B STK24 GPSM1 SKIC8 KIF1B IFNGR1 USP6NL SUPT5H DOLPP1 DESI1 NR4A3 GAS6 GRK5
ELL2 PBX1 CDA APLP2 NPPB DKK1 HSPA1L ECE1 HMOX2 AMPD3 MAFG SMAD4 LTB SKA1 GCGR TUBA8 MATN2 CDCA7L CPM EXOSC8 MAN2B1 KLHL21 VIPR1 HMGN1 CSNK1E
EHD1 MC1R CD70 GRIN2B BIRC2 CYP2A6 ALDH5A1 ANKRD37 PGM1 ETV5 IVD IFNA1 COL4A2 IDE CCNL1 BEX4 OSR1 ATP10D CTSA CREB3L2 VARS2 LIG3 EYA2 MMP23B SMURF1
CELA1 NT5C2 PID1 RNPS1 OASL TLE2 SAT2 GH1 SCP2 RBL1 LNPEP TUBA1C EFHD2 PKIB BAIAP2L1 ARL4A PSMA3 ACSM3 BAG2 PMS1 ANK1 GOSR2 FUCA1 RTKN ABAT
PF4 IKBKG PGAM1 HMGA1 RCAN1 GLDC MRAS KRT7 IL1RAP ARL6IP5 RRAS2 PCDH7 MRE11 NIBAN1 LSP1 SRGN DAPK1 FGFR3 TRAPPC6A KLC4 CHST13 RFNG FCHO2 PEDS1 ARL15
XPO6 FBXW2 ATG2B FAM3D CYP4F8 ITGAM IL5 TRIB1 ABI2 CHAC2 DDX10 STEAP2 PRPF40A RPL36 RBM4 MED10 TTL HLCS ZDHHC14 ORC6 SH3BP2 LEAP2 NAT8B RGS3 RAD51C
HYOU1 RAC2 GRPEL1 PRODH RAD23B PPM1D PALLD VDAC2 CPN1 SLC25A33 CTSE IP6K2 DLX5 WDR1 CPOX GALNT1 VEGFB CAP2 PPP1R2 TUFT1 TJP3 H2BC9 CPNE8 CCN4 COLEC12
NCALD KLF13 ACOT4 BAG3 PPP1R3C PYGL TLR4 H2AZ1 SERPIND1 VKORC1 BLM VCAN ADCY6 NUCKS1 SERPINB1 NCOA7 FANCC EPHA1 MRPL12 PARD3 RGS10 CALCRL NOP58 PIAS1 MMP11
ARL4D XPO1 GTPBP2 CAPNS1 TNNI2 KALRN RALGDS ATP6AP2 PRKCQ MAPK7 PEA15 YPEL5 MCCC1 PLCL1 SSB NEDD8 CCNDBP1 SLC6A14 CNKSR3 TNXB HSPB2 RRP1B ZNF354A CDK5RAP2 SAC3D1
DEPDC7 GNPDA1 DYSF TAF15 FMO4 MTF2 NADK BLCAP ENO2 ADORA1 PSMD1 SLC39A4 CRYZ GC WBP2 GTF3C4 EDA2R WDR75 FAM117A ACAP2 RNF2 TRIM47 HBS1L THUMPD1 GTF2E2
SPATA2L DUSP4 PIK3CA MYH7 DAG1 BRD2 POLE TRAF3 CTPS1 ANKRD10 NEXN CLTB PTPRE S1PR3 HEBP2 MYOF ST3GAL6 RGS16 CKM TMSB4X PTPN6 ZFP36L2 FOXA1 AMBP LAMA3
BEX1 MPC2 PCBP4 TRIM54 AP3M1 ASAH2 SH3YL1 AMPD2 PRKX FAM110B TCEAL8 B3GNT5 GDE1 ERP44 UBE2A EIF6 TTC39C RCBTB2 RCL1 RPS18 SLC25A11 TRIP12 GPCPD1 FKBP3 FAAH
DRD2 CDHR5 TPRKB HCP5 KIF20B GREB1 MTF1 CADPS2 SORBS2 COX6A1 SLC47A1 HHIP LGALS2 S100A1 TAF1D NUDT4 PDLIM2 XAF1 ARHGEF3 IRF3 ACP3 MEX3B SRPX RAB3D CXCL13
RPL10A UGT2B7 ALOX5AP PER1 NRF1 CHST6 TMEM164 EXT2 TBC1D2B FAM53B NUP133 NUDT21 PRG2 PRELID2 AGMAT FGD6 KHDRBS3 ZRANB3 ANXA10 CCDC91 LSM10 PTGIS EFEMP1 PDE4DIP MITF
CCN5 COL2A1 ITGA6 DMD ART4 AP2B1 PNPO GABRE RCC2 WWC1 S100A3 STX2 MID1 GYPC PARP9 UGT2A3 LRR1 UFD1 N4BP2L1 SOS1 AADAT APOC2 SLC12A4 TMED2 EEF1D
TYRO3 REEP6 RARRES2 PSEN2 TPMT CABLES1 ADAMTS5 IFITM2 GSPT1 PRKCI RNPEP RRBP1 ARHGAP18 DLK1 SLC41A2 BST2 PHIP DIABLO BCLAF1 RBM3 FDXR ADK ADA CYP24A1 FUBP1

Link: http://ctdbase.org/detail.go?type=disease&acc=MESH:D011230
